# regulation of carbon utilization

Organism: Candida tropicalis MYA-3404
Source: Gene Ontology annotations
Aspect: biological process
Evidence codes: IEA electronic annotation

Any process that modulates the frequency, rate, or extent of carbon utilization.

Genes annotated directly: acts upstream of or within, IEA (4):
MIG1, SNF4, ADR1, CTRG_01933

Identifier: GO:0043609
Parent terms: is a regulation of response to nutrient levels
Regulates: regulates carbon utilization
